Gene list: TG(16:0/16:1(9Z)/16:1(9Z))[iso3]
Species: Homo sapiens
Database: Harmonizome dataset HMDB Metabolites of Enzymes
Link: http://www.hmdb.ca/metabolites/HMDB05376
Set type: metabolite
Association: protein-metabolite associations by manual literature curation
Measurement: association by literature curation

Genes (30):
- LIPG (lipase G, endothelial type)
- MOGAT2 (monoacylglycerol O-acyltransferase 2)
- DGAT2 (diacylglycerol O-acyltransferase 2)
- LPL (lipoprotein lipase)
- GPAT3 (glycerol-3-phosphate acyltransferase 3)
- PNLIPRP1 (pancreatic lipase related protein 1)
- APOC2 (apolipoprotein C2)
- P4HB (prolyl 4-hydroxylase subunit beta)
- MTTP (microsomal triglyceride transfer protein)
- MGLL (monoglyceride lipase)
- PNPLA2 (patatin like domain 2, triacylglycerol lipase)
- PNPLA4 (patatin like domain 4, phospholipase and triacylglycerol lipase)
- CEL (carboxyl ester lipase)
- PLB1 (phospholipase B1)
- PNLIPRP3 (pancreatic lipase related protein 3)
- LIPE (lipase E, hormone sensitive type)
- DGAT1 (diacylglycerol O-acyltransferase 1)
- LIPC (lipase C, hepatic type)
- PLIN4 (perilipin 4)
- PNLIPRP2 (pancreatic lipase related protein 2 (gene/pseudogene))
- LIPF (lipase F, gastric type)
- PNLIP (pancreatic lipase)
- PNPLA3 (patatin like domain 3, 1-acylglycerol-3-phosphate O-acyltransferase)
- LIPA (lipase A, lysosomal acid type)
- MOGAT3 (monoacylglycerol O-acyltransferase 3)
- CPT1A (carnitine palmitoyltransferase 1A)
- CPT2 (carnitine palmitoyltransferase 2)
- CES1 (carboxylesterase 1)
- CPT1B (carnitine palmitoyltransferase 1B)
- MOGAT1 (monoacylglycerol O-acyltransferase 1)
